TBA (M41.0)
Homo sapiens, Blood transcription modules (Li and others, 2014)

Genes (17):
- AFF2 (ALF transcription elongation factor 2)
- BPIFA1 (BPI fold containing family A member 1)
- CA14 (carbonic anhydrase 14)
- CEACAM7 (CEA cell adhesion molecule 7)
- DEFA5 (defensin alpha 5)
- H3C6 (H3 clustered histone 6)
- HOXC10 (homeobox C10)
- HOXC11 (homeobox C11)
- IFNA14 (interferon alpha 14)
- MAGEA12 (MAGE family member A12)
- OBSL1 (obscurin like cytoskeletal adaptor 1)
- PEG3 (paternally expressed 3)
- REEP1 (receptor accessory protein 1)
- SLC17A1 (solute carrier family 17 member 1)
- SLC7A11 (solute carrier family 7 member 11)
- SPRY4 (sprouty RTK signaling antagonist 4)
- TUBB4A (tubulin beta 4A class IVa)
